# Z1

Organism: Caenorhabditis elegans
Source: WormBase anatomy annotations

Somatic gonad precursor cell

Genes expressed here (49):
- inx-14 (Innexin-14): WBPaper00045691
- mdl-1 (Mad-like protein 1): WBPaper00003190
- lag-2 (Protein lag-2): WBPaper00051420 | enriched, WBPaper00048690; WBPaper00061340
- inx-22 (Innexin): WBPaper00045691
- inx-21 (Innexin): WBPaper00045691
- prps-1 (ribose-phosphate diphosphokinase): WBPaper00056826 | enriched, WBPaper00061340
- lin-28 (Protein lin-28): WBPaper00056194
- egl-43 (Zinc finger protein egl-43): WBPaper00003422 | enriched, WBPaper00048690
- unc-39 (Homeobox protein unc-39): WBPaper00024327 | enriched, WBPaper00061340
- lin-26 (Transcription factor lin-26): WBPaper00002551; WBPaper00003169; WBPaper00006399
- mnp-1 (Matrix non-peptidase homolog 1): WBPaper00031840
- R11A5.3 (uncharacterized protein): WBPaper00048690 | enriched, WBPaper00048690
- daf-12 (Nuclear hormone receptor HR3;Nuclear hormone receptor family member daf-12): WBPaper00004181
- inx-8 (Innexin-8): WBPaper00045691 | enriched, WBPaper00048690
- K03B8.8 (Conserved secreted protein): WBPaper00048690 | enriched, WBPaper00048690; WBPaper00061340
- egl-27 (Egg-laying defective protein 27;GATA-type domain-containing protein): WBPaper00037946
- swt-3 (Sugar transporter SWEET1): WBPaper00051525
- gon-4 (GON-4-like protein): uncertain, WBPaper00004450
- cki-1 (Cyclin-dependent kinase inhibitor 1): WBPaper00003201
- nhr-111 (Nuclear hormone receptor family member nhr-111): WBPaper00041200 | enriched, WBPaper00061340
- mir-237 (ncRNA): WBPaper00026854
- hlh-2 (Helix-loop-helix protein hlh-2): WBPaper00039950
- mig-38 (Abnormal cell migration protein 38): WBPaper00041230
- pes-1 (Forkhead box protein pes-1): WBPaper00001926; WBPaper00042262; WBPaper00048690 | enriched, WBPaper00048690; WBPaper00061340
- gem-1 (MFS domain-containing protein): WBPaper00032439 | enriched, WBPaper00061340
- inx-9 (Innexin): WBPaper00045691 | enriched, WBPaper00048690
- ife-4 (Eukaryotic translation initiation factor 4E-4): WBPaper00057093
- ehn-3 (Zinc finger protein ehn-3): WBPaper00056826 | enriched, WBPaper00061340
- mcm-4 (DNA replication licensing factor mcm-4): WBPaper00037904
- hnd-1 (Hand transcription factor 1): WBPaper00006002 | enriched, WBPaper00061340
- mig-5 (Segment polarity protein dishevelled homolog mig-5): WBPaper00028396
- wdr-5.1 (WD repeat-containing protein wdr-5.1): WBPaper00032309
- dsh-2 (DiSHevelled related): WBPaper00025200
- ckb-3 (Putative choline kinase B3): WBPaper00048690 | enriched, WBPaper00048690; WBPaper00061340
- mig-2 (Ras-related C3 botulinum toxin substrate 1;Signal recognition particle protein): WBPaper00002878
- mig-6 (Papilin): WBPaper00028783 | enriched, WBPaper00061340
- mdf-1 (uncharacterized protein): WBPaper00031557
- catp-6 (Cation-transporting ATPase 13A3;Cation-transporting P-type ATPase N-terminal domain-containing protein;putative cation-transporting ATPase catp-6): WBPaper00044313 | enriched, WBPaper00061340
- ceh-8 (Homeobox domain-containing protein;Homeobox protein ceh-8): WBPaper00048690 | enriched, WBPaper00048690
- sdz-1 (Skn-1 dependent zygotic transcript 1 protein): WBPaper00048690
- gem-4 (Nicotinic receptor-associated protein 1): WBPaper00006177 | enriched, WBPaper00048690
- nhr-25 (Nuclear hormone receptor family member nhr-25): WBPaper00028371
- gvd-1 (Mediator of RNA polymerase II transcription subunit 21): WBPaper00066528
- mir-84 (ncRNA): WBPaper00026854
- dgn-1 (Dystroglycan 1): WBPaper00027321 | enriched, WBPaper00061340
- fkh-6 (Forkhead transcription factor fkh-6): WBPaper00006485 | enriched, WBPaper00048690
- F52D2.7 (uncharacterized protein): WBPaper00048690 | enriched, WBPaper00048690
- gon-14 (HAT C-terminal dimerization domain-containing protein): WBPaper00024213; WBPaper00026963
- tra-1 (Sex-determining transformer protein 1): WBPaper00024274 | enriched, WBPaper00048690; WBPaper00061340

Genes expressed here: WBPaper00034665 (4):
cgef-1, ect-2, pix-1, tag-77

Genes expressed here: enriched, WBPaper00048690 (461):
acdh-5, acp-3, acs-17, acs-21, adt-1, adt-3, afmd-2, arrd-22, asm-1, atg-10, B0034.1, B0205.4, B0212.3, B0403.5, B0454.5, B0454.6, B0496.1, B0546.4, btb-10, C01G6.3, C01G8.1, C03B1.14, C06B3.7, C06B8.7, C06C3.10,
C06C3.4, C06E4.8, C06G1.1, C07B5.6, C08F1.11, C10A4.1, C10A4.10, C10A4.3, C10A4.7, C12D12.3, C14A4.7, C14C11.2, C15C7.6, C16C10.9, C17E4.1, C17E4.11, C18H9.5, C24B5.4, C24D10.5, C24H10.3, C27B7.6, C27B7.7, C27D9.1, C29F9.5, C29G2.2,
C30F8.3, C30G7.5, C31C9.7, C31H5.7, C32B5.15, C32D5.12, C33A11.2, C34B7.1, C35A11.2, C35E7.5, C39B10.3, C39B10.4, C43E11.5, C48B4.13, C48B4.8, C49C3.10, C49C3.15, C49F8.1, C50B6.9, C50E10.2, C50H2.7, C52G5.2, C54D10.13, C55C3.1, C56E6.2,
catp-1, cec-2, ceh-82, ceh-83, ceh-86, cest-25, cest-27, che-14, chil-24, chtb-2, clec-169, clec-180, coel-1, col-101, col-124, col-137, col-14, col-181, col-48, col-63, col-73, col-81, col-97, cpd-2, crn-4,
csa-1, ctl-3, cutl-14, cutl-23, cutl-29, cyp-13A10, cyp-31A2, cyp-34A2, cyp-34A6, D1044.1, dbd-13, dbd-14, dbd-15, dbd-3, dpy-17, dsl-3, duxl-1, dyf-4, EEED8.15, efhd-1, elf-1, elo-4, F01D5.10, F08C6.5, F09F7.5,
F10D11.6, F12E12.12, F13A2.9, F13A7.11, F14B8.6, F14F9.4, F15B10.3, F15B9.8, F16A11.1, F16B12.7, F17A2.13, F19B10.4, F19B10.5, F19B2.6, F19G12.4, F20C5.5, F21A3.3, F21G4.1, F21G4.5, F23C8.1, F23C8.3, F23C8.7, F23D12.10, F23F12.3, F25B3.4,
F25B3.5, F26A1.3, F26A1.9, F32D1.7, F32D8.3, F32D8.7, F32D8.8, F32H2.11, F34H10.4, F36H9.5, F37B12.1, F37B4.10, F38E11.9, F39D8.3, F41C3.1, F42A8.1, F42C5.3, F42C5.4, F42G2.2, F43G6.4, F44F4.3, F45E4.5, F46C8.8, F47B10.9, F47G3.3,
F48G7.10, F49E2.2, F53H4.3, F54B11.8, F54H12.5, F55G1.6, F55G1.7, F55G11.1, F56H11.2, F58E2.3, F58E6.13, F59B2.8, F59B2.9, F59E11.5, F59E11.6, fbxa-115, fbxa-120, fbxa-128, fbxa-143, fbxa-168, fbxa-179, fbxa-188, fbxa-189, fbxa-2, fbxa-63,
fbxa-69, fbxa-72, fbxa-76, fbxa-83, fbxb-3, fbxb-45, fbxc-39, fbxc-40, fbxc-42, fbxc-51, fkb-4, fkb-7, fmo-5, gbh-1, glna-1, glt-5, gpa-8, gpa-9, gpdh-1, grl-3, gst-9, gtnt-4, gtnt-51, gtnt-58, H03G16.5,
H12D21.10, H16D19.4, H20E11.3, haf-6, hal-3, hlh-33, hrg-9, igdb-3, inx-11, irk-2, irld-21, ist-1, josd-1, jud-4, K02E10.6, K03H9.3, K04G2.7, K04H4.5, K07A1.13, K08B5.1, K08C7.4, K08D9.4, K08H2.4, K09C4.7, K09C4.9,
lab-2, lam-3, lep-5, let-383, lin-46, lips-10, lips-7, lst-1, M02D8.3, M04D8.5, M05D6.9, M163.1, M60.7, mab-7, mam-2, mboa-1, meg-3, memi-3, mes-1, mlc-7, mltn-1, mod-5, moe-3, mom-1, mut-14,
nac-2, nas-30, nas-6, nas-7, ncr-2, nhr-112, nhr-115, nhr-116, nhr-122, nhr-139, nhr-140, nhr-148, nhr-152, nhr-162, nhr-163, nhr-167, nhr-170, nhr-180, nhr-193, nhr-205, nhr-206, nhr-211, nhr-212, nhr-256, nhr-271,
nhr-282, nhr-286, nhr-76, nhr-92, nhr-94, nlp-88, nnt-1, npax-2, npr-45, nrf-6, oac-7, oct-2, oga-1, pals-27, pals-31, pes-8, pgph-3, phf-31, pho-10, pqn-73, prx-11, pstk-1, ptd-2, ptr-15, ptr-16,
ptr-18, ptr-23, pugs-9, R02E4.1, R06C7.2, R07E5.4, R07E5.6, R09D1.12, R10E11.9, R10E9.3, R11.3, R11G1.2, R11G1.7, R11H6.4, rft-1, rnf-1, rnh-1.2, rpn-6.2, rrf-2, sbp-1, sdc-2, set-12, sir-2.3, skr-4, slc-36.3,
slcf-2, snrp-40.2, sod-3, spig-16, spig-17, spr-3, sptf-2, srg-34, srp-2, str-220, sulp-4, T01C3.11, T03E6.9, T04A6.2, T04A6.3, T05A8.7, T06G6.4, T07A5.7, T08G5.3, T09B4.4, T10B11.5, T10B5.10, T10B5.2, T10C6.7, T10E9.8,
T12G3.4, T13F3.8, T14G8.2, T16G1.2, T17H7.7, T18D3.6, T20B12.4, T20D4.7, T21E8.4, T22B2.3, T23B12.5, T23F6.5, T24C12.1, T27A1.1, T28F4.3, tag-275, tag-340, tasp-1, tbx-9, tmem-135, toh-1, ttbk-8.1, twk-22, txbp-3, ubc-22,
uggt-2, ugt-20, ugt-3, unc-119, vab-23, W01A8.2, W01C9.1, W01C9.2, W03F9.4, W04G5.8, W06D4.3, xtr-2, Y106G6A.4, Y11D7A.7, Y32G9B.1, Y37A1A.4, Y38A10A.2, Y39B6A.42, Y39H10B.2, Y40A1A.1, Y42A5A.1, Y42H9AR.2, Y42H9AR.5, Y43D4A.5, Y46G5A.7,
Y46G5A.8, Y47G6A.3, Y47H10A.2, Y51A2D.21, Y54F10BM.13, Y54G2A.40, Y55F3C.9, Y56A3A.33, Y58A7A.3, Y59E1B.1, Y6E2A.4, Y6E2A.5, Y71A12C.2, Y71F9B.9, Y71H2B.8, Y73C8B.1, Y7A5A.2, Y81B9A.2, Y81G3A.4, Y82E9BR.1, Y87G2A.2, ZC123.1, ZC308.4, zif-1, zipt-17,
zipt-2.2, ZK1055.6, ZK180.5, ZK355.2, ZK616.2, ZK632.10, ZK637.4, ZK899.2, ZK930.4, zmp-1, ztf-26

Genes expressed here: enriched, WBPaper00048690; WBPaper00061340 (75):
- fbxc-36 (FBA_2 domain-containing protein)
- sdz-27 (SKN-1 Dependent Zygotic transcript)
- cyp-13A1 (Putative cytochrome P450 CYP13A1)
- ZK1290.5 (putative oxidoreductase ZK1290.5)
- F14H12.6 (uncharacterized protein)
- twk-5 (Potassium channel domain-containing protein)
- abhd-5.1 (Abhydrolase domain-containing protein abhd-5.1)
- T24E12.10 (BRCT domain-containing protein)
- F19B10.10 (DUF7809 domain-containing protein)
- C03B1.3 (uncharacterized protein)
- C36B7.4 (uncharacterized protein)
- C27A12.4 (C2H2-type domain-containing protein)
- C29F9.6 (histone acetyltransferase)
- C36B7.2 (Protein kinase domain-containing protein)
- F55B12.10 (Thymosin beta-4)
- ntl-2.2 (NOT2/NOT3/NOT5 C-terminal domain-containing protein)
- fbxc-52 (F-box C protein)
- T20F5.7 (RING-type domain-containing protein)
- lsy-12 (Histone acetyltransferase lsy-12)
- F02E11.3 (ORF56)
- sprp-4 (C2H2-type domain-containing protein)
- C48B4.10 (uncharacterized protein)
- C47D12.5 (CUB domain-containing protein)
- H05L14.2 (RING-type E3 ubiquitin transferase)
- lido-6 (ARID domain-containing protein)
- F19B10.2 (HOOK domain-containing protein)
- C36A4.11 (uncharacterized protein)
- ZK688.7 (uncharacterized protein)
- gpx-6 (Glutathione peroxidase)
- F13A2.5 (M-phase phosphoprotein 6)
- plc-2 (Phosphoinositide phospholipase C)
- C33A12.19 (Neuropeptide-Like Protein;Transposase)
- ceh-75 (Homeobox domain-containing protein)
- aakg-5 (CBS domain-containing protein)
- fbxa-90 (F-box domain-containing protein)
- Y6B3B.1 (Titin-like)
- sod-5 (Superoxide dismutase)
- F53C3.8 (Protein BRANCHLESS TRICHOME)
- C03B1.4 (uncharacterized protein)
- F28B12.1 (uncharacterized protein)
- aak-1 (5'-AMP-activated protein kinase catalytic subunit alpha-1)
- W01A11.1 (Epoxide hydrolase;Microsomal epoxide hydrolase)
- T24E12.11 (EF-hand domain-containing protein)
- T25G12.11 (Calcium uniporter protein)
- nta-1 (DeHydrogenases, Short chain)
- T16G12.4 (DUF2700 domain-containing protein)
- F55D12.5 (Activin_recp domain-containing protein;Serine/threonine-protein kinase kinx)
- sago-1 (Piwi-like protein)
- F14H12.8 (uncharacterized protein)
- C50H2.4 (Homeobox domain-containing protein)
- gad-2 (G_PROTEIN_RECEP_F1_2 domain-containing protein)
- F31B9.3 (CDC37_C domain-containing protein)
- best-15 (Bestrophin homolog 15)
- H09G03.1 (ncRNA)
- clp-9 (Calpain catalytic domain-containing protein;RanBP2-type domain-containing protein)
- F13A2.4 (Gag-pol polyprotein)
- cyp-13A2 (Putative cytochrome P450 CYP13A2)
- F13A2.1 (Neuropeptide-Like Protein)
- F56C9.3 (Cation efflux protein cytoplasmic domain-containing protein)
- cog-1 (Homeobox domain-containing protein)
- slc-9B.2 (Cation/H+ exchanger transmembrane domain-containing protein)
- F32D1.8 (BSD domain-containing protein)
- K06B9.6 (uncharacterized protein)
- F13A2.2 (t-SNARE coiled-coil homology domain-containing protein)
- T04D3.1 (NTF2 domain-containing protein)
- F59E11.7 (T20D4.11-like domain-containing protein)
- Y47G7B.2 (DUF4781 domain-containing protein)
- fbxc-50 (F-box domain-containing protein)
- ocam-1 (ONECUT (homeobox) Associated Motif containing)
- T22C8.4 (C2H2-type domain-containing protein)
- ZK945.4 (putative RING finger protein ZK945.4)
- hsp-70 (Heat shock protein 70)
- T03E6.8 (Serpentine Receptor, class H)
- F14H12.7 (uncharacterized protein)
- C48B4.9 (uncharacterized protein)

Genes expressed here: enriched, WBPaper00061340 (211):
C13F10.1 ttr-41 ZK593.3 D1054.10 spon-1 F18C5.10 F28H7.2 sbt-1 dhs-23 F40E12.1 Y39B6A.5 skr-3 nhj-1 nex-1 cutl-28 C56G2.5 kvs-2 sea-1 T02G6.11 dpf-4 neg-1 W04A8.5 marg-1 T11B7.2 C38D4.7
tbx-11 kdin-1 mca-1 C27A7.5 nhr-182 unc-83 endu-1 usp-33 egl-3 nhr-132 unc-132 cwn-1 hsp-12.3 F19C7.3 srd-59 F26B1.1 T22D1.17 rpl-12 srx-23 ent-2 H05L14.3 npr-43 F46H5.3 strl-1 lbp-1
prkl-1 Y62H9A.7 F18G5.6 T01C3.3 fat-1 fum-1 T16G12.10 spch-1 B0238.9 F26D2.15 erp-44.3 mec-9 lact-7 ech-1.1 ZK742.3 ZK593.2 npr-35 apx-1 B0563.8 lec-4 pnc-1 acl-12 ttr-47 pld-1 D2045.7
ipla-3 C34E11.2 fbxa-24 pal-1 pyk-1 ndk-1 Y73E7A.3 cyp-33E2 ZC239.6 eef-1G C50H2.5 rig-4 pgp-2 M02B1.3 ari-1.2 vab-8 K05C4.3 fipr-10 nep-12 K02E11.5 D1054.9 Y48G1A.1 gei-8 ogdh-1 F25B5.3
tag-89 C06E4.3 K08B5.2 nhr-38 cysl-3 cyp-33C9 hsp-12.6 R160.3 K09A9.8 M151.4 F28B12.6 F21C10.3 R53.5 hrpk-1 dep-1 daf-5 Y9C9A.16 T21B10.4 nhr-7 Y105C5A.508 ssu-2 egl-44 let-381 haf-1 F14H12.17
lmn-1 sma-10 sid-5 F37C4.5 appg-2 F13A2.10 glt-7 Y46G5A.15 T20F5.6 plag-15 ensh-1 ten-1 F32A5.8 sma-2 sqv-5 ZC455.1 T23G11.1 tct-1 nhr-104 plc-3 B0041.11 F53C3.7 nid-1 C44B11.6 snn-1
gst-7 parg-1 cpi-2 clp-1 C18E3.3 K10H10.10 ccch-1 C44C10.7 srlf-34 vps-13A dhs-19 hir-1 T24D5.3 shc-2 K02D3.1 F25D1.5 F19B6.1 R07B7.8 F42A10.6 F56C9.6 cdr-7 mct-6 ptr-5 unc-30 pyk-2
rmd-1 T16G12.12 pyr-1 nhx-4 mop-25.1 R160.4 skpo-1 eef-1B.1 C34F11.8 grl-21 dap-1 rpl-7A eef-2 pyc-1 Y7A5A.3 T24E12.3 R74.8 F19B10.13 C39B10.7 F29A7.4 K08D8.5 ZK154.6 M151.3 C09G9.1 lec-1
K03B4.2 K09E9.7 alh-1 snf-3 sre-16 ttr-15 imph-1 abhd-5.2 ergo-1 tbc-12 F57G9.3

Identifier: WBbt:0004577
Parent terms: is a embryonic cell; is a somatic gonad precursor
